# melanocyte stimulating hormone secreting cell

Organism: Danio rerio
Source: ZFIN single-gene phenotypes, by affected structure or process
Aspect: zebrafish anatomy

A cell of the intermediate pituitary that produces melanocyte stimulating hormone.

Genes whose perturbation gives this phenotype (2):
- six1b (SIX homeobox 1b): (absent) six1b<fr15/fr15> ZDB-PUB-090914-24; (decreased amount) six1b<fr16/fr16> ZDB-PUB-090914-24
- eya1 (EYA transcriptional coactivator and phosphatase 1): (absent) eya1<t22744/t22744> ZDB-PUB-040202-1

Identifier: ZFA:0009205
Synonyms: melanotrope; melanotroph
Parent terms: is a anatomical entity; is a peptide hormone secreting cell; part of pars intermedia
